piebaldism
Homo sapiens, DISEASES (Jensen lab), knowledge channel; confidence from 1 to 5

An integumentary system disease characterized by congenital absence of melanocytes in areas of the skin and hair that has material basis in heterozygous mutation in the KIT gene on chromosome 4q12.

Identifier: DOID:3263
Synonyms: cutaneous albinism; partial albinism; PBT; piebald trait
Parent terms: is a autosomal dominant disease; is a Albinism
Child terms with annotated genes: Griscelli syndrome (3)

Genes annotated directly (2):
- KIT (KIT proto-oncogene, receptor tyrosine kinase): confidence 5, MedlinePlus
- SNAI2 (snail family transcriptional repressor 2): confidence 5, MedlinePlus

Further genes annotated to more specific terms (3):
MLPH, MYO5A, RAB27A
